DNA exonuclease activity (GO:0004529)
Homo sapiens, miEAA, GO Annotations indirect mature

microRNAs (58):
hsa-miR-1292-3p hsa-miR-1321 hsa-miR-186-5p hsa-miR-193b-5p hsa-miR-211-3p hsa-miR-2110 hsa-miR-24-3p hsa-miR-25-3p hsa-miR-26b-5p hsa-miR-32-5p hsa-miR-363-3p hsa-miR-367-3p hsa-miR-3672 hsa-miR-3689d hsa-miR-383-3p hsa-miR-4270 hsa-miR-4271 hsa-miR-4284 hsa-miR-4325 hsa-miR-4441 hsa-miR-4453 hsa-miR-4493 hsa-miR-4524a-3p hsa-miR-4524b-3p hsa-miR-4538
hsa-miR-4725-3p hsa-miR-4739 hsa-miR-4756-5p hsa-miR-4786-5p hsa-miR-4794 hsa-miR-491-5p hsa-miR-508-5p hsa-miR-5680 hsa-miR-6125 hsa-miR-6134 hsa-miR-6512-3p hsa-miR-664a-5p hsa-miR-665 hsa-miR-6720-5p hsa-miR-6754-5p hsa-miR-6771-3p hsa-miR-6778-3p hsa-miR-6780b-5p hsa-miR-6783-5p hsa-miR-6791-3p hsa-miR-6799-5p hsa-miR-6808-5p hsa-miR-6829-3p hsa-miR-6836-3p hsa-miR-6849-3p
hsa-miR-6851-5p hsa-miR-6864-3p hsa-miR-766-3p hsa-miR-769-5p hsa-miR-7703 hsa-miR-7977 hsa-miR-92a-3p hsa-miR-92b-3p
